Phenotype: abnormal osteoblast morphology
Species: Mus musculus
Database: Mouse Genome Informatics, Mammalian Phenotype annotations of single-gene genotypes
Description: any structural anomaly of a skeletogenic cell that secretes osteoid, is capable of producing mineralized (hydroxyapatite) matrix, is located adjacent to or within osteoid tissue, and arises from the transformation of a preosteoblast cell
Identifier: MP:0004986
Parent terms: is a abnormal bone structure
Child terms with annotated genes: abnormal osteoblast cell number (76); abnormal osteoblast differentiation (61); abnormal osteocyte morphology (15); abnormal cementoblast morphology (1)

Genes whose perturbation gives this phenotype (26):
- Alpl (alkaline phosphatase, liver/bone/kidney): Alpl<tm1Jlm>/Alpl<tm1Jlm> PMID:9056646
- Atp6v1h (ATPase, H+ transporting, lysosomal V1 subunit H): Atp6v1h<em1Xhd>/Atp6v1h<+> PMID:27924156
- Col12a1 (collagen, type XII, alpha 1): Col12a1<tm1Debi>/Col12a1<tm1Debi> PMID:21670218
- Col1a1 (collagen, type I, alpha 1): Col1a1<Aga2>/Col1a1<+> PMID:18248096; Col1a1<M1Jrt>/Col1a1<+> PMID:24443344
- Creb3l1 (cAMP responsive element binding protein 3-like 1): Creb3l1<tm1Kaim>/Creb3l1<tm1Kaim> PMID:19767743
- Csf1 (colony stimulating factor 1 (macrophage)): Csf1<tm1.2Sabw>/Csf1<tm1.2Sabw> PMID:21958845
- Csf1r (colony stimulating factor 1 receptor): Csf1r<tm1Ers>/Csf1r<tm1Ers> PMID:15312244
- Cthrc1 (collagen triple helix repeat containing 1): Cthrc1<tm1Haak>/Cthrc1<tm1Haak> PMID:18779865
- Eif2ak3 (eukaryotic translation initiation factor 2 alpha kinase 3): Eif2ak3<tm1Drc>/Eif2ak3<tm1Drc> PMID:11997520
- Fig4 (FIG4 phosphoinositide 5-phosphatase): Fig4<plt1>/Fig4<plt1> PMID:23623387
- Gnptab (N-acetylglucosamine-1-phosphate transferase, alpha and beta subunits): Gnptab<tm1Kkol>/Gnptab<tm1Kkol> PMID:24127423
- Ibsp (integrin binding sialoprotein): Ibsp<tm1Jeau>/Ibsp<tm1Jeau> PMID:25963390
- Id4 (inhibitor of DNA binding 4): Id4<tm1Fsky>/Id4<tm1Fsky> PMID:20628571
- Islr (immunoglobulin superfamily containing leucine-rich repeat): Islr<tm1b(EUCOMM)Wtsi>/Islr<tm1b(EUCOMM)Wtsi> PMID:26924503
- Kl (klotho): Kl<kl>/Kl<kl> PMID:10430604
- Nf2 (neurofibromin 2): Nf2<tm1Gth>/Nf2<+> PMID:10887156
- Prdm5 (PR domain containing 5): Prdm5<Gt(AV0702)Wtsi>/Prdm5<Gt(AV0702)Wtsi> PMID:22589746
- Pthlh (parathyroid hormone-like peptide): Pthlh<tm1Fbe>/Pthlh<tm1Fbe> PMID:11760831
- Smpd3 (sphingomyelin phosphodiesterase 3, neutral): Smpd3<fro>/Smpd3<fro> PMID:8456819
- Sost (sclerostin): Sost<tm1(KOMP)Vlcg>/Sost<tm1(KOMP)Vlcg> PMID:22886088; Sost<tm1Lhe>/Sost<tm1Lhe> PMID:19419300
- Sparc (secreted acidic cysteine rich glycoprotein): Sparc<tm1Hwe>/Sparc<tm1Hwe> PMID:10749571
- Suco (SUN domain containing ossification factor): Suco<Gt(KST050)Byg>/Suco<Gt(KST050)Byg> PMID:20440000
- Tmem64 (transmembrane protein 64): Tmem64<Gt(SYA242)Byg>/Tmem64<Gt(SYA242)Byg> PMID:23395171
- Tnfrsf11b (tumor necrosis factor receptor superfamily, member 11b (osteoprotegerin)): Tnfrsf11b<tm1Wss>/Tnfrsf11b<tm1Wss> PMID:9573043
- Tnfsf11 (tumor necrosis factor (ligand) superfamily, member 11): Tnfsf11<tm1(TNFSF11)Kost>/Tnfsf11<tm1(TNFSF11)Kost> PMID:19016581
- Trip11 (thyroid hormone receptor interactor 11): Trip11<m1Mawa>/Trip11<m1Mawa> PMID:20089971

Further genes annotated to more specific terms (110):
Igf2, Siglec15, Gsk3b, Wdr4, Adipoq, Ifngr1, Sh3bp2, Bmncr, Nfe2, Inpp4b, Wwox, Vdr, Notch3, Ly6a, Irs1, Tbx22, Nbr1, Rassf2, Ppard, Esr2, Gas5, Gt(ROSA)26Sor, Evc2, Notch2, Stat1,
Ano5, Fndc5, Tgfb1, Fgf18, Il10, Idua, Fzd9, Sp3, Bgn, Gja1, Fblim1, Il11, Dpp3, Nxn, Atf4, Nr3c1, Plekhm1, Naca, Tnfrsf11a, Pth, Cnn1, Snx10, Htr1b, Lrp5, Fgfr1,
Hivep3, Itgb1bp1, Fgfr2, Mir188, Col1a2, Il6, Scube2, Slc30a5, Klf10, Il6st, Fos, Dlx5, Fgfr3, Wwp1, Npr3, Egfr, Akr1a1, Ebf1, Jam2, Mmp2, Twist2, Cebpb, Npy4r, Naa10, Tob1,
Ihh, Ifitm5, Twist1, Tnf, Per1, Kdm6b, Zbtb40, Esr1, Sbno2, Runx2, Tmem119, Esrra, Tnni2, Dkk2, Gata1, Mia3, Mir185, Clec11a, Zfp467, Satb2, Axin2, Mepe, Cxxc5, Runx3, Lrp4,
Clcn7, Prkcd, Pparg, Dmp1, Bmal1, Mmp14, Tmem53, Irak3, Idh2, Sostdc1
